Relations of Homo sapiens IKZF5 in curated interaction databases, through Pathway Commons

IKZF5 interacts with AHDC1 (IntAct/BioGRID) [PMID 28514442, 33961781]; AIM2 (IntAct/BioGRID) [PMID 25665578]; ARHGAP19 (IntAct/BioGRID) [PMID 28514442, 33961781]; CCDC77 (IntAct/BioGRID) [PMID 28514442, 33961781]; CCDC85B (BioGRID/HPRD) [PMID 16189514]; CCNB1 (IntAct/BioGRID) [PMID 28514442, 33961781]; CDK1 (IntAct/BioGRID) [PMID 28514442]; CEP44 (IntAct/BioGRID) [PMID 28514442, 33961781]; CHD8 (IntAct/BioGRID) [PMID 28514442, 33961781]; CIC (BioGRID) [PMID 29844126]; CKMT2 (BioGRID) [PMID 33961781]; CKS1B (IntAct/BioGRID) [PMID 28514442, 33961781]; CKS2 (IntAct/BioGRID) [PMID 28514442, 33961781]; DNAH14 (IntAct/BioGRID) [PMID 28514442, 33961781]; EEF1D (IntAct) [PMID 20195357]; ELF2 (IntAct/BioGRID) [PMID 28514442, 33961781]; ESR2 (IntAct) [PMID 25604459]; FBXO11 (IntAct/BioGRID) [PMID 28514442, 33961781]; GGPS1 (IntAct/BioGRID) [PMID 28514442, 33961781]; IKZF1 (IntAct/BioGRID) [PMID 10978333, 27107012, 28514442, 30217970, 33961781]; IKZF2 (IntAct/BioGRID/HPRD) [PMID 10978333, 28514442, 33961781]; IKZF3 (IntAct/BioGRID/HPRD) [PMID 10978333, 25416956, 28514442, 33961781]; IKZF4 (IntAct/BioGRID/HPRD) [PMID 10978333, 28514442, 33961781]; KAT14 (IntAct/BioGRID) [PMID 28514442, 33961781]; KAT2A (IntAct/BioGRID) [PMID 28514442, 33961781].
IKZF5 interacts with KAT2B (IntAct/BioGRID) [PMID 28514442, 33961781]; KIAA0753 (IntAct/BioGRID) [PMID 28514442, 33961781]; LDOC1 (BioGRID/HPRD) [PMID 16189514]; LHX3 (IntAct/BioGRID) [PMID 35140242]; LIN54 (IntAct/BioGRID) [PMID 28514442, 33961781]; LRIF1 (IntAct/BioGRID) [PMID 28514442]; MBIP (IntAct/BioGRID) [PMID 28514442, 33961781]; MCM10 (IntAct/BioGRID) [PMID 28514442, 33961781]; MIB2 (IntAct/BioGRID) [PMID 28514442, 33961781]; MIS18BP1 (IntAct/BioGRID) [PMID 28514442, 33961781]; MRPL30 (IntAct/BioGRID) [PMID 28514442, 33961781]; NOL6 (IntAct/BioGRID) [PMID 28514442, 33961781]; NPM1 (BioGRID) [PMID 35271311]; NUDT22 (BioGRID) [PMID 32296183]; ODF2 (IntAct/BioGRID) [PMID 28514442, 33961781]; PDLIM7 (IntAct/BioGRID) [PMID 28514442, 33961781]; PEX14 (IntAct/BioGRID) [PMID 28514442, 33961781]; PIAS1 (BioGRID) [PMID 30217970]; POLR1E (IntAct/BioGRID) [PMID 28514442]; PUM2 (BIND) [PMID 12511597]; PYHIN1 (BioGRID) [PMID 25665578]; RARA (BioGRID) [PMID 35271311]; RBM27 (IntAct/BioGRID) [PMID 28514442]; RPL36AL (IntAct/BioGRID) [PMID 28514442, 33961781]; SGF29 (IntAct/BioGRID) [PMID 28514442, 33961781].
IKZF5 interacts with SLTM (IntAct/BioGRID) [PMID 28514442, 33961781]; TADA2A (IntAct/BioGRID) [PMID 28514442, 33961781]; TADA3 (IntAct/BioGRID) [PMID 28514442, 33961781]; TAF1 (BIND) [PMID 12808131]; TCF7L2 (IntAct/BioGRID) [PMID 28514442, 33961781]; THAP11 (IntAct/BioGRID) [PMID 28514442, 33961781]; TIGD5 (IntAct/BioGRID) [PMID 28514442, 33961781]; TRIM27 (IntAct/BioGRID) [PMID 28514442, 33961781]; UBE2I (BioGRID) [PMID 30217970]; UBE2O (IntAct/BioGRID) [PMID 28514442, 33961781]; UTP11 (IntAct/BioGRID) [PMID 28514442, 33961781]; WIZ (IntAct/BioGRID) [PMID 28514442, 33961781]; YEATS2 (IntAct/BioGRID) [PMID 28514442, 33961781]; ZC3H3 (IntAct/BioGRID) [PMID 28514442, 33961781]; ZNF518B (IntAct/BioGRID) [PMID 28514442, 33961781]; ZZZ3 (IntAct/BioGRID) [PMID 28514442, 33961781].